Organism: Homo sapiens
Source: Human Reference Atlas ASCT+B tables
Organ: bone marrow

Gene markers (9):
- CD34 (CD34 molecule)
- CRHBP (corticotropin releasing hormone binding protein)
- HLF (HLF transcription factor, PAR bZIP family member)
- NPR3 (natriuretic peptide receptor 3)
- PROM1 (prominin 1)
- BEX1 (brain expressed X-linked 1)
- SPINK2 (serine peptidase inhibitor Kazal type 2)
- AVP (arginine vasopressin)
- MLLT3 (MLLT3 super elongation complex subunit)

Protein markers (11):
- GYPA (glycophorin A (MNS blood group))
- CD34+
- CD38-
- CD14-
- CD3-
- CD19-
- CD2-
- CD45RA-
- CD90+
- CD16-
- CD56-

Cell type: hemopoietic stem cell, bone marrow
Located in: Bone marrow
